GO term: 5-alpha-androstane-3-beta,17-beta-diol dehydrogenase (NADP+) activity
Species: Rattus norvegicus
Database: Gene Ontology annotations
Description: Catalysis of the reaction: 5-alpha-androstane-3-beta,17-beta-diol + NADP+ = 17-beta-hydroxy-5-alpha-androstan-3-one + H+ + NADPH.
Identifier: GO:0047024
Synonyms: 5alpha-androstane-3beta,17beta-diol dehydrogenase activity
Parent terms: is a 3-beta-hydroxysteroid 3-dehydrogenase (NADP+) activity
Aspect: molecular function
Evidence codes: EXP inferred from experiment; IBA biological aspect of ancestor; IEA electronic annotation; ISO sequence orthology; ISS sequence or structural similarity

Genes annotated directly (7):
- Akr1c1 (aldo-keto reductase family 1, member C1): enables, ISO
- Akr1c2 (aldo-keto reductase family 1, member C2): enables, ISO
- Akr1c3 (aldo-keto reductase family 1, member C3): enables, ISO
- Hsd17b6 (hydroxysteroid (17-beta) dehydrogenase 6): enables, ISS; ISO
- Hsd17b7 (hydroxysteroid (17-beta) dehydrogenase 7): enables, IEA; ISS; IBA; ISO
- Hsd3b1 (hydroxy-delta-5-steroid dehydrogenase, 3 beta- and steroid delta-isomerase 1): enables, EXP PMID:1537836; IEA; ISO
- Hsd3b5 (hydroxy-delta-5-steroid dehydrogenase, 3 beta- and steroid delta-isomerase 5): enables, EXP PMID:1537836; IEA
